Organism: Mus musculus
Source: singleCellBase
Tissue: Lymph node

Markers, PMID 32424359 (6):
- Mcm3 (minichromosome maintenance complex component 3)
- Mcm2 (minichromosome maintenance complex component 2)
- Cdt1 (chromatin licensing and DNA replication factor 1)
- Ung (uracil DNA glycosylase)
- Mcm4 (minichromosome maintenance complex component 4)
- Timeless (timeless circadian clock 1)

Cell type: Dark zone, Lymph node
Papers: Remodeling of light and dark zone follicular dendritic cells governs germinal center responses
